Disease: Respiration Disorders
Species: Homo sapiens
Database: DisGeNET, all sources
UMLS: C0035204
Class: Disease or Syndrome

Score 0.3 or more (3):
GNAS PDYN SCGB1A1

Score 0.1 to 0.3 (1):
- COPD (Pulmonary disease, chronic obstructive, severe early-onset)

Score below 0.1, mostly text-mined (204):
MUC5AC, SARS1, SARS2, ADRB2, ACE, IL13, TNF, CFTR, IL4, PDE4A, SERPINA1, PIK3CD, SFTPB, SFTPD, POSTN, NLRP3, ABCA3, ATR, CAMP, CD14, GABPA, IL1A, IL1B, CXCL8, IL10,
MUC1, NFE2L2, POLA1, MAPK8, NKX2-1, HPGDS, IL33, SLCO6A1, GSTK1, SFTPA1, MUC5B, SFTPA2, ABO, ADA, AGER, ALB, ALOX5, ATP12A, BPI, CAV1, RUNX2, CLCA1, CCR3, CSF3, CTBP2,
CYP2A13, CD55, DGKA, DDT, DHCR24, ELANE, SLC29A1, EPHB2, EPHX1, EREG, F2RL1, MS4A2, FCN2, FOXO3, FLNA, FPR2, FUT3, GC, GLB1, GPT, NR3C1, GSTM1, GSTP1, GSTT1, HLA-DPB1,
HLA-G, HMGB1, FOXA2, HP, IFNA1, IFNA13, IFNG, IL1RN, IL5, IL6, IL17A, ITGAL, ITGAM, ITGB2, ITK, KIT, KRT5, LTC4S, MBL2, MEF2D, KMT2A, MMP1, MMP2, MMP10, MMP12,
MMP14, MPO, MT-ATP6, MT-CO1, MT-CO2, MUC2, MYD88, MYLK, NDUFS4, PCBP2, PDCD1, PDE4B, PIK3CA, PIK3CB, PIK3CG, PRKCA, MAPK1, TAS2R38, PTEN, PTGS1, PTGS2, MOK, RYR2, S100A10, S100A12,
CCL5, CCL13, SFTPC, SLC22A3, SMO, THBS1, TLR3, TLR4, TXN, TXNRD1, VEGFA, EZR, TRPV1, ZFP36, TRIM26, FZD4, RECK, TNFSF11, DNAH11, PHOX2B, WASF1, KLF4, CD163, TMPRSS11D, WASF2,
CCL26, LRRN2, CYSLTR1, KATNIP, LPAR3, ARIH1, CHIA, SGSM3, IL19, MBL3P, EXOSC3, DCTN4, CWC15, UGT1A1, FEV, ANO1, PBRM1, CHDH, NLRP2, GSDMB, MYDGF, FAM20C, CYSLTR2, GER, HRH4,
TRPV4, LGR6, IL25, DCTN5, TSLP, BATF2, MRGPRX3, MRGPRX4, GPR151, OXER1, LCA5, GPRC6A, TMEM196, MRGPRX1, BTBD8, MIR21, VN1R17P, GPR166P, ERVK-7, ERVK-8, AD14, ERVK-10, ERVK-9, ERVK-21, ERVK-18,
ERVK-25, ERVK-24, ERVK-19, MTCO2P12
